Set: gastrointestinal stroma tumor
Species: Homo sapiens
Database: Harmonizome dataset HPO Gene-Disease Associations
Link: http://compbio.charite.de/hpoweb/showterm?id=HP:0100723
Set type: phenotype
Association: gene-phenotype associations by mapping disease genes to disease phenotypes
Measurement: association by data aggregation

Genes (15):
- CD19 (CD19 molecule)
- CD81 (CD81 molecule)
- CR2 (complement C3d receptor 2)
- ICOS (inducible T cell costimulator)
- KIT (KIT proto-oncogene, receptor tyrosine kinase)
- LRBA (LPS responsive beige-like anchor protein)
- MS4A1 (membrane spanning 4-domains A1)
- NFKB2 (nuclear factor kappa B subunit 2)
- PDGFRA (platelet derived growth factor receptor alpha)
- PRKCD (protein kinase C delta)
- SDHB (succinate dehydrogenase complex iron sulfur subunit B)
- SDHC (succinate dehydrogenase complex subunit C)
- TNFRSF13B (TNF receptor superfamily member 13B)
- TNFRSF13C (TNF receptor superfamily member 13C)
- TNFSF12 (TNF superfamily member 12)
